Organism: Homo sapiens
Source: Enrichr library Rare Diseases GeneRIF ARCHS4 Predictions
Set type: genes associated with a disease
Resource: https://www.ncbi.nlm.nih.gov/gene/about-generif

Genes (200):
ABHD2, ABL1, ACADVL, ACIN1, ACVR1B, ADCY6, ADIPOR2, AGPAT3, AKT1, AKT1S1, ALDH4A1, ANAPC2, ANKRD52, AP3D1, APH1A, ARFGAP1, ARHGAP35, ARHGEF11, ARHGEF16, ATN1, ATP2A2, ATXN2L, BAG6, BCAM, BCAR1,
BCL9L, BLTP2, C1orf115, CAMSAP3, CANT1, CAPNS1, CARM1, CCDC85C, CDC42BPB, CDH1, CENPB, CEP170B, CERS2, CGN, CHPT1, CLUH, CMTM4, CNNM4, CNOT12, COL18A1, CORO1B, CPT1A, CTNND1, DAB2IP, DAG1,
DIDO1, DNM2, DVL3, EEF2, EIF4G1, EPHB4, EPHX1, EPN3, EPS8L2, ERBB3, ERF, ERGIC1, ESRP2, ESRRA, FAM120A, FBXL19, FGFR4, FGFRL1, FOXA1, GAA, GAK, GANAB, GCN1, GLYR1, GNA11,
GNB2, GPR107, GRHL2, GRINA, GTF3C1, H6PD, HDGF, HDLBP, HID1, HIRA, HNRNPUL1, HTT, HUWE1, INPPL1, INTS1, KDM5C, KIF1C, LAMB2, LARP1, LDHD, LONP1, LRP5, LSR, MARK2, MAZ,
MCM3AP, MFN2, MGAT4B, MGRN1, MINK1, MLEC, MOGS, MYO1C, MYO1D, NACC1, NCOR2, NDST1, NECTIN2, NFE2L1, NHERF2, NHSL3, NOMO1, NOP9, NUCB1, NUMA1, OGDH, OSBP, P4HB, PACSIN2, PC,
PCK2, PCNX3, PGAP6, PHRF1, PIEZO1, PLCB3, PLCG1, PLXNB2, POR, PPP1R12C, PRKACA, PRPF8, PRR12, PRRC2A, PRRC2B, PTPA, PTPN23, PTPRF, RAB1B, RAB5B, RAD23B, REPIN1, RRBP1, RUSF1, RXRA,
SACK1H, SCAF1, SCRIB, SDF4, SEC16A, SEC61A1, SH3GLB2, SLC25A10, SLC26A1, SLC2A4RG, SLC39A14, SLC39A7, SLC4A2, SLC9A1, SLC9A2, SMARCD2, SMG5, SNX33, SORD, SOWAHB, SPATA20, SPDEF, SRCAP, SREBF1, SREBF2,
SRRM2, STARD10, STRN4, SUPT6H, TAOK2, TBC1D9, TBC1D9B, TJP2, TMEM214, TMEM63B, TMPRSS2, TRAF7, TRIM28, U2AF2, UBR4, ULK1, UPF1, VAV2, VPS37C, ZBTB42, ZC3H7B, ZDHHC5, ZNF664, ZNF768, ZSWIM8

Gene set: Klinefelter syndrome
